GO term: adipose tissue development
Species: Danio rerio
Database: Gene Ontology annotations
Description: The process whose specific outcome is the progression of adipose tissue over time, from its formation to the mature structure. Adipose tissue is specialized tissue that is used to store fat.
Identifier: GO:0060612
Parent terms: is a connective tissue development; part of animal organ development
Child terms with annotated genes: fat pad development (1)
Aspect: biological process
Evidence codes: IMP mutant phenotype; ISS sequence or structural similarity

Genes annotated directly (2):
- arid5b (AT-rich interaction domain 5B): involved in, ISS
- rspo3 (R-spondin 3): acts upstream of or within, IMP PMID:32493999

Further genes annotated to more specific terms (1):
scd
